# regulation of cell motility (GO:2000145)

Organism: Caenorhabditis elegans
Source: WormEnrichr library GO Biological Process AutoRIF
Set type: genes linked to the term through PubMed papers that mention both

Genes (50):
aak-2, act-2, age-1, catp-5, catp-6, catp-7, cdc-42, ced-10, chdp-1, daf-16, daf-2, dnj-24, egl-4, flp-1, flp-13, flp-24, flp-7, gck-2, glr-1, gly-12, gly-13, gly-14, hal-3, hsp-12.2, hsp-90,
idhg-1, ina-1, lmp-1, mrck-1, ndk-1, nlp-12, nlp-8, nmy-2, npr-9, osm-3, rde-4, rheb-1, rho-1, sir-2.1, snap-29, ttll-11, ttll-4, ttll-5, unc-129, unc-130, unc-40, unc-6, unc-83, vab-3, zmp-1
